Organism: Mus musculus
Source: Enrichr library MGI Mammalian Phenotype 2017
Set type: genes associated with a phenotype

Genes (9):
Idua, Cnn1, Phex, Fgfr3, Ank, Fgf9, Nbr1, Col2a1, Tent5a

Gene list: MP:0008158 increased diameter of femur
